Organism: Homo sapiens
Source: GenCC gene-disease validity submissions

Genes (10):
- RPS20 (ribosomal protein S20): supportive (autosomal dominant, Orphanet) PMID:24941021
- NPAT (nuclear protein, coactivator of histone transcription): supportive (autosomal dominant, Orphanet) PMID:38778081
- BMPR1A (bone morphogenetic protein receptor type 1A): supportive (autosomal dominant, Orphanet) PMID:21640116
- CHEK2 (checkpoint kinase 2): supportive (autosomal dominant, Orphanet) PMID:17106448
- MUTYH (mutY DNA glycosylase): supportive (autosomal dominant, Orphanet) PMID:23007840 PMID:24691292
- POLD1 (DNA polymerase delta 1, catalytic subunit): supportive (autosomal dominant, Orphanet) PMID:28306219
- ATM (ATM serine/threonine kinase): supportive (autosomal dominant, Orphanet) PMID:36370464
- POLE (DNA polymerase epsilon, catalytic subunit): supportive (autosomal dominant, Orphanet) PMID:23263490 PMID:36370464
- BRCA2 (BRCA2 DNA repair associated): supportive (autosomal dominant, Orphanet) PMID:36370464
- SEMA4A (semaphorin 4A): supportive (autosomal dominant, Orphanet) PMID:25307848

Disease: familial colorectal cancer type X
Identifier: MONDO:0018604
